Pathway: IL4
Species: Rattus norvegicus
Database: NetPath, Enrichment Map gene sets
Note: members projected from human orthologs

Genes (44):
Atf2, Ptpn11, Chuk, Il2rg, Bad, Inpp5d, Plcg2, Mapk11, Grk3, Ptpn6, Ikbkb, Prkcd, Socs1, Il13, Elk1, Shc1, Crebbp, Il4, Spi1, Rasa1, Pik3cd, Cd40, Cebpb, Cbl, Cebpa,
Jak1, Mapk1, Akt1, Ncoa3, Mapk3, Nfkbia, Cxcr4, Ets1, Nfkb1, Snd1, Jak2, Irs2, Ptk2, Mapk14, Mapk8, Stat3, Il13ra1, Syk, Stam
